Organism: Homo sapiens
Source: Harmonizome dataset COMPARTMENTS Text-mining Protein Localization Evidence Scores
Set type: cellular component
Association: protein-cellular component associations from automated text-mining of biomedical literature
Measurement: association by text-mining

Genes (29):
NPY, CALB1, TAC1, CALCA, SST, TH, CALB2, VIP, CHAT, PVALB, GAL, SLC17A8, CARTPT, NPS, KCNC4, GRP, GAD2, KCNA2, PDYN, NGF, HCN1, DBH, SLC32A1, CNP, DLG4,
KCNA1, DDC, TPH1, ADCYAP1

Set: pericellular basket
Ramification of basket cell axon surrounding cell bodies, forming the characteristic pericellular baskets from which the cell class derives its name. (Gene Ontology, GO_1990030)
